Phenotype: normal actomyosin contractile ring contraction
Species: Schizosaccharomyces pombe
Database: PomBase single-locus phenotype annotations
Description: A cellular process phenotype observed in the vegetative growth phase of the life cycle in which actomyosin contractile ring contraction is normal (i.e. indistinguishable from wild type). Contractile ring contraction is the part of cytokinesis in which the actomyosin contractile ring constricts.
Identifier: FYPO:0004097
Synonyms: normal actomyosin contractile ring constriction; normal actomyosin contractile ring contraction during vegetative growth; normal contractile ring contraction; normal cytokinetic contractile ring contraction; normal mitotic actomyosin contractile ring contraction; normal mitotic contractile ring contraction
Parent terms: is a normal actomyosin contractile ring organization

Genes whose perturbation gives this phenotype (12):
- acp2 (F-actin-capping protein beta subunit acp2): acp2delta (deletion, microscopy) PMID:15743909
- ain1 (alpha-actinin): ain1delta (deletion, microscopy) PMID:39330407
- dhc1 (dynein heavy chain, minus-end directed microtubule motor Dhc1): dhc1delta (deletion, microscopy) PMID:17561805
- dlc1 (dynein light chain Dlc1): dlc1delta (deletion, microscopy) PMID:17561805
- hos2 (class 1 histone deacetylase Hos2): hos2delta (deletion, microscopy) PMID:22559741
- imp2 (F-BAR domain protein Imp2): imp2-17A (amino_acid_mutation, Not assayed or wild type, microscopy) PMID:34402513; imp2-11E (amino_acid_mutation, Not assayed or wild type, microscopy) PMID:34402513; imp2-11A (amino_acid_mutation, Not assayed or wild type, microscopy) PMID:34402513
- klp8 (kinesin-like protein Klp8): klp8delta (deletion, microscopy) PMID:31276301
- mid2 (septin ring organizing protein): mid2delta (deletion, microscopy) PMID:12654901
- myo52 (myosin type V): myo52delta (deletion, cell growth assay) PMID:11359928
- myp2 (Myo3-like myosin II heavy chain myp2): myp2delta (deletion, microscopy) PMID:16864655
- rng2 (IQ motif containing GTPase activating protein): rng2-CHDdelta (partial_amino_acid_deletion, Not assayed or wild type, cell growth assay) PMID:23615450
- sec8 (exocyst complex subunit Exo4): sec8-1 (partial_amino_acid_deletion, Not assayed or wild type, microscopy) PMID:11854409
